GO term: chromatin remodeling
Species: Xenopus tropicalis
Database: Gene Ontology annotations
Description: A dynamic process of chromatin reorganization resulting in changes to chromatin structure. These changes allow DNA metabolic processes such as transcriptional regulation, DNA recombination, DNA repair, and DNA replication.
Identifier: GO:0006338
Synonyms: chromatin modeling; chromatin modelling; chromatin remodelling
Parent terms: is a chromatin organization
Child terms with annotated genes: nucleosome organization (75); epigenetic regulation of gene expression (110); transcription elongation-coupled chromatin remodeling (3); DNA repair-dependent chromatin remodeling (7)
Aspect: biological process
Evidence codes: IBA biological aspect of ancestor; IEA electronic annotation; ISS sequence or structural similarity

Genes annotated directly (2):
- pcgf1 (polycomb group ring finger 1): acts upstream of or within, ISS
- wac (WW domain containing adaptor with coiled-coil): acts upstream of or within, ISS

Genes annotated directly: acts upstream of or within, IEA | involved in, IBA (13):
actl6a, baz1b, chd3, chd4, chd5, hira, ino80, ino80c, kat2b, pbrm1, satb1, satb2, smarcb1

Genes annotated directly: acts upstream of or within, IEA (18):
arid1a, arid1b, baz1a, bptf, cecr2, chd8, dmap1, ezh1, ezh2, ing3, ino80b, ino80e, nsd3, smarca1, smarca2, smarca4, smarca5, znhit1

Genes annotated directly: involved in, IBA (67):
- actl6b (actin like 6B)
- actr5 (ARP5 actin related protein 5 homolog)
- arid2 (AT-rich interaction domain 2)
- brd1 (bromodomain containing 1)
- brd2 (bromodomain containing 2)
- brd3 (bromodomain containing 3)
- brd4 (bromodomain containing 4)
- brdt (bromodomain, testis-specific)
- brpf1 (bromodomain and PHD finger containing 1)
- brpf3 (bromodomain and PHD finger containing 3)
- carm1 (coactivator associated arginine methyltransferase 1)
- carm1l (coactivator associated arginine methyltransferase 1 like)
- cfdp1 (craniofacial development protein 1)
- chd6 (chromodomain helicase DNA binding protein 6)
- chd7 (chromodomain helicase DNA binding protein 7)
- chd9 (chromodomain helicase DNA binding protein 9)
- chrac1 (chromatin accessibility complex subunit 1)
- chtop (chromatin target of PRMT1)
- fbxl19 (F-box and leucine-rich repeat protein 19)
- gatad2a (GATA zinc finger domain containing 2A)
- gatad2b (GATA zinc finger domain containing 2B)
- hcfc1 (host cell factor C1)
- hcfc2 (host cell factor C2)
- hdgf (heparin binding growth factor)
- hdgfl3 (HDGF like 3)
- hmgb1 (high mobility group box 1)
- hmgb2 (high mobility group box 2)
- jade1 (jade family PHD finger 1)
- jade2 (jade family PHD finger 2)
- jade3 (jade family PHD finger 3)
- jarid2 (jumonji and AT-rich interaction domain containing 2)
- kat2a (K(lysine) acetyltransferase 2A)
- kdm2b (lysine (K)-specific demethylase 2B)
- kdm4a (lysine (K)-specific demethylase 4A)
- kdm4b (lysine (K)-specific demethylase 4B)
- kdm4c (lysine (K)-specific demethylase 4C)
- kdm5a (lysine demethylase 5A)
- kdm5b (lysine demethylase 5B)
- kdm5c (lysine demethylase 5C)
- kdm7a (lysine (K)-specific demethylase 7A)
- LOC100495408
- mllt10 (MLLT10, histone lysine methyltransferase DOT1L cofactor)
- mllt6 (MLLT6, PHD finger containing)
- msl1 (male-specific lethal 1 homolog)
- npm1 (nucleophosmin (nucleolar phosphoprotein B23, numatrin))
- npm2 (nucleophosmin/nucleoplasmin 2)
- npm3 (nucleophosmin/nucleoplasmin 3)
- phf14 (PHD finger protein 14)
- phf2 (PHD finger protein 2)
- phf8 (PHD finger protein 8)
- prmt1 (protein arginine methyltransferase 1)
- prmt2 (protein arginine methyltransferase 2)
- prmt3 (protein arginine methyltransferase 3)
- prmt7 (protein arginine methyltransferase 7)
- prmt8 (protein arginine methyltransferase 8)
- prmt9 (protein arginine methyltransferase 9)
- psip1 (PC4 and SFRS1 interacting protein 1)
- rbbp4 (retinoblastoma binding protein 4)
- rbbp7 (retinoblastoma binding protein 7)
- ruvbl1 (RuvB like AAA ATPase 1)
- ruvbl2 (RuvB like AAA ATPase 2)
- setd4 (SET domain containing 4)
- tada2a (transcriptional adaptor 2A)
- tada2b (transcriptional adaptor 2B)
- tmod4 (tropomodulin 4)
- yeats2 (YEATS domain containing 2)
- znf827 (zinc finger protein 827)

Further genes annotated to more specific terms (178):
alkbh1 ankfy1 arb2a atad2 atad2b atrx babam1 bahd1 bap1 bend3 brca1 brcc3 cbx1 cbx3 chaf1a chaf1b chd1 chd2 daxx dnmt1 dot1l eed ehmt1 ehmt2 fam172b
fam47e h1-0 h1-10 h1-10.2 h1-3 h1-5 h1-6 h1-8 h2ac12 h2ac13 h2ac16 h2ac17 h2ac21 h2ac7 h2ax h2ax.2 h2az1 h3c13 h4c1 hat1 hdac1 hdac11 hdac2 hdac3 hdac7
hdac8 hells hp1bp3 kat6a kat7 kat8 kdm1a kdm1b lmna lmnb1 lmnb2 lmnb3 LOC100485239 LOC100485271 LOC100485548 LOC100485665 LOC100485854 LOC100486653 LOC100486672 LOC100487632 LOC100488074 LOC100488698 LOC100488903 LOC100491383 LOC100492975
LOC100493093 LOC100495494 LOC100495663 LOC100495870 LOC100496089 LOC100496244 LOC100496496 LOC100496657 LOC100496974 LOC100497289 LOC100497764 LOC100497984 LOC100498235 LOC100498492 LOC101730473 LOC101730703 LOC101730806 LOC101730903 LOC101730918 LOC101731006 LOC101731527 LOC101732157 LOC101732699 LOC101732876 LOC101733009
LOC101733262 LOC101734349 LOC101734628 LOC101734776 LOC101734900 LOC101734931 LOC101735136 LOC108645245 LOC108645423 LOC108646285 LOC116406437 LOC116406475 LOC116407570 LOC116407572 LOC116407573 LOC116407574 LOC116407575 LOC116407737 LOC116409809 LOC116411533 LOC116411628 macroh2a1 macroh2a2 mbd2 mbd3
mecp2 mettl23 mphosph8 mtf2 naa60 nap1l1 nap1l4 nrde2 phf1 phf19 piwil2 pole3 pphln1 ppm1d psmd5 rad51ap1 rnf168 rrp8 rsf1 set setdb1 shprh sirt1 sirt2 sirt7
smarcad1 smyd5 spty2d1 stpg4 supt16h supt4h1 supt6h suv39h2 tasor tasor2 tdg tdrd5 tet2 tet3 TGas081o10.1 TGas113e22.1 trim37 trip12 trrap tspyl2 uhrf1 uhrf2 usp15 wdr5 XB5900552
znf335 znfx1 znfx1.2
